microRNA set: DEC1
Species: Homo sapiens
Database: miEAA, TransmiR Transcription factors precursor

microRNAs (1):
hsa-mir-205
